dilated seminal vesicle
Mus musculus, Mouse Genome Informatics, Mammalian Phenotype annotations of single-gene genotypes

an expansion in the lumen volume of one or both of the paired sac-like glandular structures situated posterolateral to the urinary bladder in the male and functioning as part of the reproductive system, as by stretching or distention

Identifier: MP:0013320
Synonyms: dilated gonecyst; dilated gonecysts; dilated seminal gland; dilated seminal glands; dilated seminal vesicles; distended gonecyst
Parent terms: is a abnormal seminal vesicle morphology

Genes whose perturbation gives this phenotype (4):
- Dmtf1 (cyclin D binding myb like transcription factor 1): Dmtf1<tm1Cjs>/Dmtf1<tm1Cjs> PMID:10898794
- Kmt2e (lysine (K)-specific methyltransferase 2E): Kmt2e<tm1Apa>/Kmt2e<tm1Apa> PMID:18854576
- Lzts2 (leucine zipper, putative tumor suppressor 2): Lzts2<tm1.1Zsu>/Lzts2<tm1.1Zsu> PMID:21949185
- Serpine2 (serine (or cysteine) peptidase inhibitor, clade E, member 2): Serpine2<tm1Dmn>/Serpine2<tm1Dmn> PMID:11248026
